nuclear microtubule
Candida albicans SC5314, Gene Ontology annotations

Any microtubule in the nucleus of a cell.

Identifier: GO:0005880
Parent terms: is a microtubule; part of nucleus
Aspect: cellular component
Evidence codes: IEA electronic annotation

Genes annotated directly (1):
- CAALFM_C111250WA (microtubule-binding protein): located in, IEA
